# regulation of miRNA processing

Organism: Mus musculus
Source: Gene Ontology annotations
Aspect: biological process
Evidence codes: IEA electronic annotation; IMP mutant phenotype

Any process that modulates the frequency, rate or extent of microRNA processing.

Genes annotated directly (1):
- Tarbp2 (TARBP2, RISC loading complex RNA binding subunit): acts upstream of or within, IMP PMID:27159388 | involved in, IEA

Further genes annotated to more specific terms (16):
- Bmp4 (bone morphogenetic protein 4)
- Trub1 (TruB pseudouridine (psi) synthase family member 1)
- Hnf1a (HNF1 homeobox A)
- Il6 (interleukin 6)
- Mir361 (microRNA 361)
- Ripk1 (receptor (TNFRSF)-interacting serine-threonine kinase 1)
- Mecp2 (methyl CpG binding protein 2)
- Bcdin3d (BCDIN3 domain containing)
- Trp53 (transformation related protein 53)
- Lin28a (lin-28 homolog A)
- Zmpste24 (zinc metallopeptidase, STE24)
- Stat3 (signal transducer and activator of transcription 3)
- Tgfb1 (transforming growth factor, beta 1)
- Lin28b (lin-28 homolog B)
- Zc3h10 (zinc finger CCCH type containing 10)
- Dgcr8 (DGCR8, microprocessor complex subunit)

Identifier: GO:1903798
Synonyms: regulation of gene silencing by miRNA, production of miRNAs; regulation of microRNA-mediated gene silencing, production of microRNAs
Parent terms: is a regulation of regulatory ncRNA processing
Regulates: regulates miRNA processing
Child terms with annotated genes: negative regulation of miRNA processing (11); positive regulation of miRNA processing (5); regulation of pre-miRNA processing (5); regulation of primary miRNA processing (6)
